# CG11902 (uncharacterized protein)

Organism: Drosophila melanogaster
Source: ChIP-Atlas target genes
Method: ChIP-seq peaks within 1 kb of the transcription start site, averaged over public experiments; at most 1,000 genes are listed

Genes ranked by mean peak score (1000):
Sox14, eIF2Bbeta, Ugalt, Dpit47, Adf1, CG14100, Tcs5, CHMP2B, Ssl1, Chro, mRpS10, CG34316, Art3, Hsp27, CG4496, Snp, CG13501, CG11050, CG13921, PNPase, Gprk2, Mhcl, ytr, gbb, eIF6,
Lk6, CIA30, CG7601, CG1888, CG32772, larp, SLC5A11, CG8419, Tat, Shc, GstE13, CG5757, CG5098, CG31145, mRpL41, CG8079, Pex11, CG8320, mRpS23, CenG1A, Trp1, Mtl, CG5611, mRpL23, CG9004,
gish, LPCAT, CG18549, CG9663, Wdr24, IntS11, CG11899, Pdrg1, Pal1, Mef2, HmgZ, CG8372, CG8360, CG8353, ph-p, cbt, Fbw5, CG9147, CG17294, CG13390, CG13018, CG13016, PIG-F, Lon, CG1792,
Mnat9, Poxm, Hexo2, Hpf1, Ent2, Trmt6, CG3552, CG3437, CG43658, for, SLIRP2, Mkk4, l(2)gd1, Reps, wit, CG32259, CG6565, Bdp1, tank, CG12194, nrv1, Lpin, Best1, nebu, Fkbp14,
Mal-A5, PTPMT1, Hrd3, alc, CG8788, CG44286, Rtnl1, eas, mlt, chn, SrpRbeta, CG6511, CG32022, Ptpmeg2, mub, Fbl6, Zw, brm, Arl1, ORY, CG3009, bbx, pre-mod(mdg4)-Y, pre-mod(mdg4)-X, pre-mod(mdg4)-W,
pre-mod(mdg4)-V, pre-mod(mdg4)-U, pre-mod(mdg4)-E, pre-mod(mdg4)-C, pre-mod(mdg4)-AE, pre-mod(mdg4)-AD, pre-mod(mdg4)-AB, CG3149, eIF4EHP, CG18428, CG4741, Adck1, Sesn, CG46429, px, TRAM, fws, Lamtor3, Reg-5, CG8034, Elp5, CG1275, Tina-1, CG17896, CG17778,
yin, CG2930, Pyroxd1, CG10747, Vti1b, Vha100-2, hid, Fhos, chif, Hyls1, imd, Dp1, Fem-1, CG11857, prage, CG31789, CG10413, Gapdh2, amon, numb, ITP, CG1607, Rme-8, pdgy, MFS10,
Kmn2, CG2698, CG17834, Vps33B, Fur1, Nhe3, mrt, pigs, CG8892, CG34126, shn, MFS18, CG13631, RpL32, CG7943, loj, CG10467, Pen, CG32115, pds5, Mppe, ND-ASHI, Fum1, sea, Sdb,
gro, Mcad, Ank2, PAN3, moody, CG42327, CG12643, CG1907, SMC6, CG6204, POSH, Ns2, CG7632, CG11309, ninaG, Sptz, ds, l(2)k01209, crb, cnk, CG10602, rdx, Ptp4E, CG31612, REPTOR,
ImpL2, CG46460, Cp190, CG4338, Ing5, CG7099, Ptp10D, Gdap2, egh, ex, Bulli, CG10147, aay, mrn, CG12301, aru, Xe7, Atg17, ver, Gcn5, AnxB10, Fsn, Dp, GCS2beta, CG5131,
Polr2H, CG11247, CG7988, CG7183, CG1827, CG5758, PIG-G, CG1602, Msp300, mthl5, elav, CG1737, frc, Coq4, CG32176, osp, CG9399, Pih1D1, MRP, simj, chb, AsnS, Ac78C, Baldspot, bun,
brwl, SkpA, Hmt4-20, Tbcd, CG11723, SIDL, CG12241, alien, Try29F, CG18661, Btk, Rbp9, CG9815, CG32767, CG46395, CG5953, cu, Rrp40, Eno, sds22, Brf, chas, RpS27, Nup37, Aldh,
lin-52, CG15771, Pss, Nubp2, TppII, ND-MWFE, elm, MED27, cag, CG12942, bves, Stt3A, CG42354, CG42353, RanGAP, Hs2st, CG15784, CG1142, CG17726, papi, Dok, CG7330, Fatp3, CG32243, CG11357,
CG3788, gdl-ORF39, gdl, Z600, CG7841, tou, fray, CG7694, Ino80, Aptx, Eogt, Reph, CG34056, CG3961, Drat, CG1943, E23, CG12268, SerRS, CG17260, P5CDh1, p38a, CG6178, tutl, Fer2LCH,
Fer1HCH, CG32512, Act5C, wde, CG12935, CG6287, Argk1, Myo61F, Tmhs, jar, CG11151, drongo, magu, ZnT63C, CG14968, CG42671, Svil, CG1965, CG1105, tamo, Zfrp8, CG8036, CG1208, mRpS2, Mon1,
sbb, RpS19b, CG5854, CG34112, Cyt-c-p, UbcE2H, RapGAP1, Pgk, Bacc, alphaCOP, CG13919, fok, RhoBTB, Ide, Tnpo-SR, Snapin, HemK2, B4, Msr-110, Kal1, scb, Elp6, Dic1, pes, Hsp83,
RasGAP1, MYPT-75D, sgg, Gyg, CG18622, dnc, msi, CG43389, mRpL24, betaggt-I, CG4497, CG7639, CG9471, GluProRS, AP-1sigma, mv, koko, Wdr37, SCOT, ebi, AP-2alpha, aph-1, Tsp42El, Snx21, Glyp,
CG18128, hng3, Dsp1, CG9921, ERR, Atg18a, Rbsn-5, PAPLA1, sdk, prtp, Amun, E(spl)mdelta-HLH, CG43116, Ucp4A, CG8142, jigr1, Rev1, MED30, TBC1d7, Myo95E, CG12093, Atg2, CG13713, Oatp30B, Sptr,
by, CG15822, sut1, slv, CG14636, Csk, CG14434, sp3, sgll, CG2993, Irbp18, APP-BP1, spri, kuk, Keap1, CBP, l(3)neo38, barc, Aef1, SsRbeta, Pgm1, Dph1, app, CG32100, Cyp6u1,
Ufsp1, Setd3, CG4586, CG1635, CAH3, Ctps, CG6330, CG45071, Drak, CG12316, fng, RpL34b, CG8132, Idh3g, CG4743, bowl, Eip75B, scpr-C, oxt, CG13807, Gorab, spi, Ldh, RluA-1, E(z),
Cnep1r2, Gmd, CG3792, SMC2, Ercc1, CG15118, CG15111, pnut, Srp72, Septin2, Hr3, Hdc, Cyt-c-d, CG31808, CG44245, IntS6, Rtel1, Pi3K21B, zormin, RpL23A, grh, LeuRS-m, Dhc64C, Glut4EF, CG46467,
Tmem18, Piezo, DUBAI, CG18577, Acbp1, tst, tsl, r2d2, Herp, Fbxl4, Dus2, shep, CG10383, CG10338, Vha14-1, Gmppa, CG14984, IleRS, Hem, stg, CG45544, Ir94h, Hex-A, melt, CG8306,
Polr2B, 140up, Hgsnat, mbc, Nup98-96, CG7220, CG18476, tty, fliI, swa, Marf, lig, CG17977, Cftr, CG45065, CG45064, CG42268, Grip71, Faf2, Hsc70-5, CG8531, CG1636, CG15343, PlexA, Sarm,
Dyro, CG2004, CG1785, Atg5, Rtca, CG4199, mthl1, SNRPG, Alh, CG31075, l(2)k09848, CG7849, Sap-r, out, zf30C, Treh, CG10527, bin3, org-1, Atet, Smg5, Ance, Sqor, mgl, Cerk,
smg, gammaTub23C, Rrp1, RhoGAP92B, scramb2, ph-d, Sk2, CG42258, cact, CG10628, Dus3, l(3)L1231, NK7.1, pAbp, gce, Tsf2, Pmm2, CG34242, PIG-M, NC2alpha, Girdin, CG42381, CG42380, CG42379, MnM,
CG13101, deltaCOP, RpS20, CG17271, CG13917, grp, Hr96, EMC6, CG31807, Ip6k, Pld3, Coq3, dpa, didum, Duox, Rab3GAP1, CG14352, Ste12DOR, Vps36, Liprin-beta, CG13901, CG13887, tral, sti, CG9948,
CG32137, CG10077, cnc, CG7668, Syx4, Dad1, CG13384, CG14502, eIF3c, CCHa1-R, CG4593, CG3032, Cnx99A, garz, CG8841, AMPdeam, Cyt-b5, KLHL18, GCC185, Trpm, wake, Hibch, Atg4b, Mob2, CG7394,
CG10555, PolD2, CG13933, CG11964, CG2811, l(3)psg2, Uba2, Sec61alpha, Daxx, Cds, cry, l(3)04053, CG7369, Nuak, CG31076, CG4707, CG42361, CG42360, twz, Kah, pod1, cic, Tnpo, Sf3b6, phr6-4,
CG2608, Mettl2, Bgb, GILT1, CG9135, CG42240, SNF4Agamma, Timp, tmod, CG5846, CG4658, row, brk, Qtzl, CG18789, blw, Vinc, JMJD6, Muted, CG7071, CG42260, Pex10, Gbs-70E, CG12099, par-6,
CG8188, Ac13E, CG2246, Rab5, pont, Sirt6, Ctl2, Chd1, Bem46, pasi1, CG43102, Eip63F-1, Cyp310a1, tefu, Hsc70-4, Stat92E, CG15628, CG13082, fl(2)d, CG13339, Ncoa6, CG11248, Als2, U2af50, PIG-Q,
tzn, CG3698, CG10376, CG10343, Vha68-1, mTor, SAK, Cdk12, shop, htk, lola, unc-5, E(spl)m3-HLH, mrj, Best2, CG8128, Bhmt, brat, beta4GalNAcTB, Cpsf100, rumi, Usp12-46, CG7029, CG31635, bbg,
RpL7, Ripalpha, SuUR, CG45101, CG32075, Inx2, CG10433, CG10098, MED17, CG12321, mAcon1, chk, Trl, CG45092, CG43346, CG43345, CG42507, RPA1, Mcm2, pll, TfIIA-L, Nepl20, Nepl19, CG2865, orb2,
GNBP3, CG43783, Gk1, CG13876, CG44569, CG6966, rdgB, Helz, Afg3l2, FER, pyx, CG33229, Icmt, mRpL20, CG43711, scat, cwo, FucTB, CG9641, CG3165, RnrS, Coq7, CG34231, ogre, bou,
Pax, Nfs1, CG18787, CG13085, CG10660, Alp12, Tango1, Cad96Cb, cold, Ipk2, Etfb, CG7789, Hmbs, Hipk, CG2211, mei-41, TH1, vir, Ice1, Raf, Top1, CROT, CG12877, rdog, Sirt1,
DnaJ-H, CstF64, CG31224, CG7737, stv, scny, ball, His2Av, anox, SLIRP1, tin, ASPP, prd1, HisCl1, CG10962, Cht11, CG4558, spas, orb, Miro, Cdc16, CG42524, CG4686, CG4572, mus301,
Setx, Charon, CG4887, ldd, CHES-1-like, CG17982, bigmax, Hmu, C1GalTA, CAP, gb, Cht7, CG5815, IntS9, CG7536, CG43295, Ada3, uri, Tsp5D, Lsd-2, Jwa, Ufc1, CG8389, Atf3, fwe,
Mtap, CG6550, msk, Cyp4d20, CG9514, Arp3, CG15365, CG31523, CG5541, CG30403, Zn72D, Taf4, Src64B, Obp83g, wtrw, mal, CG11710, ThrRS, Patsas, Rsbp15, CG4860, Smyd3, CG6163, CG17646, tnc,
RhoGAP16F, babo, Tom7, CG8229, CG33199, Phyhd1, SCCRO4, Pex23, CG9896, capu, Taf5, Pex6, isoQC, TP53INP, Cpr72Eb, CG5969, CG15019, spict, CG5776, Ire1, CG1227, Mrm2, Dtwd2, pico, St2,
Hnf4, CG2816, qsm, aos, MFS15, Mer, Polr3E, CG2258, CG10584, Rnp4F, Ptpa, Mcm3, CG9662, nord, M1BP, CG8202, cm, sloth2, sloth1, senju, eIF3h, Sfmbt, CG5439, CG43925, RpS5a,
Chchd2, CG32982, CG5910, Fim, PRAS40, Klc, CG10984, Rcd5, CG11593, mRpS18B, Kua, HPS1, Ciao1, l(1)G0320, RpS28b, CG17121, mam, pad, SF2, E(spl)m2-BFM, Mtp, Hers, Pex16, Pex14, blot
